Disease: Perrault syndrome 2
Species: Homo sapiens
Database: GenCC gene-disease validity submissions
Identifier: MONDO:0013972

Genes (9):
- CLPP (caseinolytic mitochondrial matrix peptidase proteolytic subunit): supportive (autosomal recessive, Orphanet) PMID:23541340
- ERAL1 (Era like 12S mitochondrial rRNA chaperone 1): supportive (autosomal recessive, Orphanet) PMID:26970254
- GGPS1 (geranylgeranyl diphosphate synthase 1): supportive (autosomal recessive, Orphanet) PMID:32403198
- HARS2 (histidyl-tRNA synthetase 2, mitochondrial): limited (autosomal recessive, ClinGen) PMID:21464306 PMID:27650058; strong (autosomal recessive, Labcorp Genetics (formerly Invitae)) PMID:21464306 PMID:27650058; strong (autosomal recessive, PanelApp Australia) PMID:31827252; supportive (autosomal recessive, Orphanet) PMID:21464306
- HSD17B4 (hydroxysteroid 17-beta dehydrogenase 4): supportive (autosomal recessive, Orphanet) PMID:20673864
- LARS2 (leucyl-tRNA synthetase 2, mitochondrial): supportive (autosomal recessive, Orphanet) PMID:23541342
- PRORP (protein only RNase P catalytic subunit): supportive (autosomal recessive, Orphanet) PMID:34715011
- RMND1 (required for meiotic nuclear division 1 homolog): supportive (autosomal recessive, Orphanet) PMID:34338890
- TWNK (twinkle mtDNA helicase): supportive (autosomal recessive, Orphanet) PMID:25355836
